# Comatose

Organism: Homo sapiens
Source: Harmonizome dataset DisGeNET Gene-Phenotype Associations
Set type: phenotype
Association: gene-phenotype associations curated from genetic association studies
Measurement: genetic association by data aggregation from genome-wide association and other genetic association studies

Genes (77):
- PDX1 (pancreatic and duodenal homeobox 1)
- MMAA (metabolism of cobalamin associated A)
- GK (glycerol kinase)
- SLC7A7 (solute carrier family 7 member 7)
- GCG (glucagon)
- ATP1A2 (ATPase Na+/K+ transporting subunit alpha 2)
- ZFP57 (ZFP57 zinc finger protein)
- TRDN (triadin)
- APP (amyloid beta precursor protein)
- ASL (argininosuccinate lyase)
- PCCB (propionyl-CoA carboxylase subunit beta)
- PRF1 (perforin 1)
- SLC25A20 (solute carrier family 25 member 20)
- HLCS (holocarboxylase synthetase)
- PCCA (propionyl-CoA carboxylase subunit alpha)
- ABCD2 (ATP binding cassette subfamily D member 2)
- IVD (isovaleryl-CoA dehydrogenase)
- CPT1A (carnitine palmitoyltransferase 1A)
- FBP1 (fructose-bisphosphatase 1)
- NAGS (N-acetylglutamate synthase)
- BCKDHA (branched chain keto acid dehydrogenase E1 subunit alpha)
- CACNA1A (calcium voltage-gated channel subunit alpha1 A)
- BCKDHB (branched chain keto acid dehydrogenase E1 subunit beta)
- KYNU (kynureninase)
- ABCC8 (ATP binding cassette subfamily C member 8)
- GCK (glucokinase)
- HMGCL (3-hydroxy-3-methylglutaryl-CoA lyase)
- CFHR1 (complement factor H related 1)
- MMUT (methylmalonyl-CoA mutase)
- INSR (insulin receptor)
- OXT (oxytocin/neurophysin I prepropeptide)
- HNF4A (hepatocyte nuclear factor 4 alpha)
- EIF2AK3 (eukaryotic translation initiation factor 2 alpha kinase 3)
- ACADM (acyl-CoA dehydrogenase medium chain)
- NDUFS4 (NADH:ubiquinone oxidoreductase subunit S4)
- ASS1 (argininosuccinate synthase 1)
- PLAGL1 (PLAG1 like zinc finger 1)
- TTR (transthyretin)
- GCDH (glutaryl-CoA dehydrogenase)
- DBT (dihydrolipoamide branched chain transacylase E2)
- SLC25A15 (solute carrier family 25 member 15)
- PRNP (prion protein (Kanno blood group))
- ACAT1 (acetyl-CoA acetyltransferase 1)
- RANBP2 (RAN binding protein 2)
- HADHB (hydroxyacyl-CoA dehydrogenase trifunctional multienzyme complex subunit beta)
- CTNNB1 (catenin beta 1)
- CYP2D6 (cytochrome P450 family 2 subfamily D member 6 (gene/pseudogene))
- SLC19A3 (solute carrier family 19 member 3)
- CPT2 (carnitine palmitoyltransferase 2)
- BTD (biotinidase)
- NOTCH3 (notch receptor 3)
- ATP7B (ATPase copper transporting beta)
- HNF1A (HNF1 homeobox A)
- BRAF (B-Raf proto-oncogene, serine/threonine kinase)
- CPS1 (carbamoyl-phosphate synthase 1)
- MMAB (metabolism of cobalamin associated B)
- HADHA (hydroxyacyl-CoA dehydrogenase trifunctional multienzyme complex subunit alpha)
- POLG (DNA polymerase gamma, catalytic subunit)
- SLC25A13 (solute carrier family 25 member 13)
- NAXE (NAD(P)HX epimerase)
- APOE (apolipoprotein E)
- AUH (AU RNA binding methylglutaconyl-CoA hydratase)
- TSHB (thyroid stimulating hormone subunit beta)
- SLC22A5 (solute carrier family 22 member 5)
- ALDOB (aldolase, fructose-bisphosphate B)
- STAT3 (signal transducer and activator of transcription 3)
- OTC (ornithine transcarbamylase)
- INS (insulin)
- UCP2 (uncoupling protein 2)
- CFH (complement factor H)
- MCCC1 (methylcrotonyl-CoA carboxylase subunit 1)
- MC2R (melanocortin 2 receptor)
- KCNJ11 (potassium inwardly rectifying channel subfamily J member 11)
- MCCC2 (methylcrotonyl-CoA carboxylase subunit 2)
- CFHR3 (complement factor H related 3)
- MEN1 (menin 1)
- ASPA (aspartoacylase)

Link: https://www.disgenet.org/browser/0/1/0/C0009421
